Transcription factor: NFKB1 (nuclear factor kappa B subunit 1)
Species: Homo sapiens
Database: ChEA3 tissue library, hematopoietic
Content: genes co-expressed with the factor in samples of this tissue

Co-expressed genes (300):
CTD-2526L21.3, TUBB4BP5, PHC1, MTND5P6, MTND6P12, AP000889.1, ZNF292, RALGAPA1, CLIC4P2, MTND6P8, RAD18, F2RL2, MTND6P7, IRGQ, DHRS4L1, SNX2, METTL15P3, AC013444.1, NFKB2, INO80, CYTH1, RPL12P11, GPR183, OR8B1P, NR4A3,
SERPINB2, HLA-G, VEGFD, HMGN2P26, NOTCH2NLA, KDM6B, CALCA, RP11-146P2.1, LRIG1, CSNK1A1L, CD83, MTND5P2, AC019070.1, RPS29P2, ASTL, IL1B, NEU4, TRAF1, NDUFA5P9, SGO1P2, CSNK1D, EIF4A2, ANO7, IL1RN, RTEL1-TNFRSF6B,
RP11-15K19.2, TNFAIP3, PFKFB3, SLC6A1, RGPD8, BIRC3, RP11-1079J22.1, GLRXP1, RP11-130L8.3, VN2R19P, GAPDHP50, MSC, RP11-815J4.5, MAPKAPK2, RP11-718M20.5, RP11-359P18.5, TRAJ41, GYG1P2, C1orf21, AC009133.22, GTF2IP8, EIF4BP5, TAS2R39, OR2A7, BHLHE40,
REL, TAS2R3, RP11-753B7.2, BPIFA2, RP11-19P22.6, RHO, OR7E5P, RELB, PSME4, TTLL8, SOCS7, PIM3, RP3-391O22.1, RP11-359P18.6, SNRPGP20, OR7E41P, MLNR, ZFPL1, CYGB, LYPD3, KRTAP6-3, KLHL14, CH507-9B2.1, AC009948.7, CXCL8,
RPS26P21, OR7E11P, CXCL16, NFKBIA, AF241726.2, CCR7, GJB2, EHD1, NDUFA5P11, RP5-1073F15.1, CYP4F44P, HMGB1P32, TRAJ42, POLR3DP1, IL4I1, PIK3R1, NDUFA5P12, ATP2B1, MTCO1P4, AC078899.4, CTD-2647E9.1, POU5F1P5, IL6, RP11-311P8.2, HELZ2,
ANKRD18CP, COX5BP6, NINJ1, AC007395.4, RP11-90K18.1, PTGS2, HLA-DRB4, IFNL3P1, PSMA6P4, SHLD2P2, RAB8B, RPL27AP8, KRABD5P1, PLEKHG6, HLA-DQB1, TNIP1, TBC1D3I, ZC3H12A, OSTF1, CFB, RAPGEF1, CARM1LP, NFKBID, CYTIP, STIM2,
IDO1, BP-21264C1.1, ADORA2A, NFKBIE, DUSP8, PLEKHM2, TGM7, RP11-413E6.11, RP11-132J14.3, CCL3, GCLM, RP13-685P2.8, SQSTM1, CDKN1A, MRAP2, IRAG1, CD274, PIRT, OR5B21, PPP1R26P3, RPL23AP49, RDX, SPECC1L, MGAT1, LRBA,
THAP12P3, SOD2, RP11-123N4.4, PELI1, ACSL1, CCL22, PLEKHM1P1, HMBOX1, MTND6P18, THBS1, CD86, VPS26A, CCL19, SUMO2P4, RPL31P1, FAF1, RP11-272L13.4, TMEM9B, SAP130, COXFA4L3, CDK19, SIDT2, RP11-119H12.1, CCL3L3, LAPTM4BP1,
RP11-351O1.4, CYRIA, PDCD1, RP11-807C20.2, CRLF2, SEC16A, PTPN1, MTND2P28, SLC38A12, SLC15A3, RP11-432M8.18, JAK1, SYT8, PIR, ROPN1, GPR84, YY1AP1, PPIL2, NIBAN1, FMNL1, HLA-DRB1, USP38, SAMSN1, HLA-A, SERPINB7,
TUBB6, PPM1B, RP11-507D14.4, ARID5A, RARRES2P1, CYLD, EBI3, AC013429.4, INPP5F, DDO, MTRNR2L9, MMP7, QKI, LAD1, PIKFYVE, RP11-603J24.7, FOSL2, DHX36, FBRS, CCL4L2, HLA-B, PPP1R16B, CCL7, PLEC, CHKB,
LAMP3, RP11-470B22.1, BCL2A1, EIF2AK2, AC090286.2, TAMALIN, GPR132, RP11-56P9.10, CXCL2, GADD45B, LCN6, SLC2A6, CXCL3, TES, AKAP13, CNN3, TBC1D3P2, PPP2CA, RP11-402G3.4, SLC23A2, METRNL, AGTR1, CCDC28A, RP11-422P24.9, GRID2IP,
CTD-2616J11.11, KMT2B, IDI2, SKI, HSPB1P1, RP11-346D6.4, ZBED2, CASKP1, OVCA2, ZNF33A, IRF1, ASPHD1, RILPL2, RP11-6C10.1, RELT, RGPD6, DYRK1A, MAP1LC3C, RP3-401D24.1, DHRS7B, CA5B, FAM187B2P, FEM1B, RP11-1217F2.17, RLBP1
